Dbt
Mus musculus, miEAA, miRTarBase mature

microRNAs (5):
mmu-miR-9-5p mmu-miR-3087-3p mmu-miR-3470b mmu-miR-3471 mmu-miR-712-5p
